Gene set: Digestion of dietary carbohydrate
Species: Homo sapiens
Database: Harmonizome dataset Reactome Pathways 2024
Link: https://reactome.org/PathwayBrowser/#/R-HSA-189085
Set type: pathway
Association: protein-pathway associations from curated pathways
Measurement: association by literature curation

Genes (9):
- TREH (trehalase)
- CHIA (chitinase acidic)
- AMY2B (amylase alpha 2B)
- CHIT1 (chitinase 1)
- MGAM (maltase-glucoamylase)
- SI (sucrase-isomaltase)
- AMY2A (amylase alpha 2A)
- LCT (lactase)
- AMY1A (amylase alpha 1A)
